Organism: Rattus norvegicus
Source: Gene Ontology annotations
Aspect: biological process
Evidence codes: IBA biological aspect of ancestor; ISS sequence or structural similarity

Genes annotated directly (2):
- Asmt (acetylserotonin O-methyltransferase): involved in, IBA
- Comt (catechol-O-methyltransferase): involved in, ISS

Further genes annotated to more specific terms (68):
Alg9, Alkbh8, Atpsckmt, Bcdin3d, Bud23, Dalrd3, Dimt1, Emg1, Fbl, Fbll1, Ftsj1, Ftsj3, Gtpbp3, Henmt1, Hsd17b10, Ilf3, Larp7, Lcmt2, Mettl1, Mettl15, Mettl18, Mettl2a, Mettl5, Mettl6, Mettl8,
Mrm1, Mrm2, Mrm3, Ndufaf7, Nop2, Nsun2, Nsun3, Nsun4, Nsun5, Nsun6, Ntmt1, Prmt1, Ramac, Rnmt, Sars1, Setd6, Smyd2, Spout1, Tarbp1, Tfb1m, Tfb2m, Tgs1, Thada, Thumpd3, Trdmt1,
Trmo, Trmt1, Trmt10a, Trmt10b, Trmt10c, Trmt112, Trmt13, Trmt1l, Trmt44, Trmt5, Trmt6, Trmt61a, Trmt9b, Tyw2, Tyw3, Wdr4, Wdr6, Zcchc4

GO term: methylation
The process in which a methyl group is covalently attached to a molecule.
Identifier: GO:0032259
Parent terms: is a metabolic process
Child terms with annotated genes: macromolecule methylation (68)
